GOBP_CELL_MIGRATION_IN_HINDBRAIN
Homo sapiens, MSigDB 2026.2.Hs, GO biological process

cell migration in hindbrain

Exact source: GO:0021535

Members (10):
- CTNNA2 (catenin alpha 2)
- TTBK2 (tau tubulin kinase 2)
- CEND1 (cell cycle exit and neuronal differentiation 1)
- ARL13B (ARF like GTPase 13B)
- SEMA4C (semaphorin 4C)
- EPHB2 (EPH receptor B2)
- EPHB1 (EPH receptor B1)
- FLNA (filamin A)
- ATP1B2 (ATPase Na+/K+ transporting subunit beta 2)
- PHOX2B (paired like homeobox 2B)
